TG(22:4(7Z,10Z,13Z,16Z)/16:1(9Z)/20:4(8Z,11Z,14Z,17Z))
Homo sapiens, Harmonizome dataset HMDB Metabolites of Enzymes

Link: http://www.hmdb.ca/metabolites/HMDB54716
Set type: metabolite
Association: protein-metabolite associations by manual literature curation
Measurement: association by literature curation

Genes (34):
APOA1, APOA4, APOA5, APOB, APOC3, APOE, CD36, CEL, CES1, CETP, CPT1A, CPT1B, CPT2, DGAT1, DGAT2, LIPA, LIPC, LIPE, LIPF, LIPG, LPL, MGLL, MOGAT1, MOGAT2, MOGAT3,
MTTP, P4HB, PLB1, PNLIP, PNLIPRP1, PNLIPRP2, PNPLA3, PNPLA4, SLC27A1
